Organism: Homo sapiens
Source: miEAA, GO Annotations indirect mature

microRNAs (164):
hsa-miR-548o-5p, hsa-miR-548j-5p, hsa-miR-27a-3p, hsa-miR-3692-3p, hsa-miR-31-5p, hsa-miR-548w, hsa-miR-190a-3p, hsa-miR-505-3p, hsa-miR-548a-5p, hsa-miR-548p, hsa-miR-223-5p, hsa-miR-548as-5p, hsa-miR-329-5p, hsa-miR-19b-3p, hsa-miR-3117-3p, hsa-miR-548av-5p, hsa-miR-29b-1-5p, hsa-miR-143-3p, hsa-miR-30c-5p, hsa-miR-548ae-5p, hsa-miR-205-5p, hsa-miR-511-3p, hsa-miR-2052, hsa-miR-377-5p, hsa-miR-548bb-5p,
hsa-miR-186-5p, hsa-miR-3118, hsa-miR-15a-5p, hsa-miR-616-5p, hsa-miR-3133, hsa-miR-8054, hsa-miR-637, hsa-miR-3658, hsa-miR-410-3p, hsa-miR-548i, hsa-miR-4252, hsa-miR-372-5p, hsa-miR-362-3p, hsa-miR-877-3p, hsa-miR-6889-3p, hsa-miR-26a-5p, hsa-miR-4736, hsa-miR-329-3p, hsa-miR-548ab, hsa-miR-4668-3p, hsa-miR-548y, hsa-miR-5047, hsa-miR-4766-3p, hsa-miR-4511, hsa-miR-8055,
hsa-miR-18a-3p, hsa-miR-6835-3p, hsa-miR-3149, hsa-miR-1301-3p, hsa-miR-145-3p, hsa-miR-18a-5p, hsa-miR-548h-5p, hsa-miR-16-2-3p, hsa-miR-7156-3p, hsa-miR-8066, hsa-miR-216b-5p, hsa-miR-6881-3p, hsa-miR-548ay-5p, hsa-miR-17-5p, hsa-miR-4279, hsa-miR-491-5p, hsa-miR-135a-5p, hsa-miR-16-5p, hsa-miR-216a-5p, hsa-miR-519d-3p, hsa-miR-675-3p, hsa-miR-708-5p, hsa-miR-335-5p, hsa-miR-124-3p, hsa-miR-195-3p,
hsa-miR-4265, hsa-miR-15b-5p, hsa-miR-548ak, hsa-miR-200a-3p, hsa-miR-371a-5p, hsa-miR-1304-5p, hsa-miR-371b-5p, hsa-miR-155-5p, hsa-miR-590-5p, hsa-miR-657, hsa-miR-4999-3p, hsa-miR-4742-3p, hsa-miR-148a-5p, hsa-miR-302a-5p, hsa-miR-8485, hsa-miR-548d-5p, hsa-miR-122b-3p, hsa-miR-6872-3p, hsa-miR-548ad-5p, hsa-miR-548l, hsa-miR-195-5p, hsa-miR-130a-3p, hsa-miR-6892-3p, hsa-miR-548b-5p, hsa-miR-299-3p,
hsa-miR-1-3p, hsa-miR-548c-5p, hsa-miR-23b-5p, hsa-miR-3164, hsa-miR-603, hsa-miR-30d-5p, hsa-miR-655-5p, hsa-miR-134-5p, hsa-miR-548aq-5p, hsa-miR-6516-5p, hsa-miR-548ap-5p, hsa-miR-4501, hsa-miR-135b-5p, hsa-miR-7856-5p, hsa-miR-3941, hsa-miR-6086, hsa-miR-23a-3p, hsa-miR-1277-5p, hsa-miR-5011-5p, hsa-miR-92b-3p, hsa-miR-222-3p, hsa-miR-6867-5p, hsa-miR-5690, hsa-miR-4477a, hsa-miR-142-5p,
hsa-miR-548ar-5p, hsa-miR-497-5p, hsa-miR-4660, hsa-miR-19a-3p, hsa-miR-548k, hsa-miR-3659, hsa-miR-33a-3p, hsa-miR-7-5p, hsa-miR-373-5p, hsa-miR-106b-5p, hsa-miR-20a-5p, hsa-miR-4290, hsa-miR-4322, hsa-miR-8068, hsa-miR-548a-3p, hsa-miR-145-5p, hsa-miR-548am-5p, hsa-miR-3529-3p, hsa-miR-615-3p, hsa-miR-760, hsa-miR-4762-5p, hsa-miR-20b-5p, hsa-miR-323a-3p, hsa-miR-93-5p, hsa-miR-548au-5p,
hsa-miR-548e-5p, hsa-miR-34a-3p, hsa-miR-424-5p, hsa-miR-30b-5p, hsa-miR-6721-5p, hsa-miR-26b-5p, hsa-miR-6820-3p, hsa-miR-21-3p, hsa-miR-4296, hsa-miR-559, hsa-miR-30a-5p, hsa-miR-378a-5p, hsa-miR-199a-5p, hsa-miR-193b-3p

microRNA set: DEAD/H-box RNA helicase binding (GO:0017151)
